negative regulation of protein binding
Caenorhabditis elegans, Gene Ontology annotations

Any process that stops, prevents, or reduces the frequency, rate or extent of protein binding.

Identifier: GO:0032091
Synonyms: down regulation of protein binding; down-regulation of protein binding; downregulation of protein binding
Parent terms: is a regulation of protein binding; is a negative regulation of binding
Aspect: biological process
Evidence codes: IMP mutant phenotype

Genes annotated directly (1):
- prmt-1 (Protein arginine N-methyltransferase 1): involved in, IMP (has input daf-16; has input ftt-2) PMID:21531333
